GO term: T cell proliferation
Species: Canis lupus familiaris
Database: Gene Ontology annotations
Description: The expansion of a T cell population by cell division. Follows T cell activation.
Identifier: GO:0042098
Synonyms: T lymphocyte proliferation; T-cell proliferation; T-lymphocyte proliferation
Parent terms: is a T cell activation; is a lymphocyte proliferation
Child terms with annotated genes: T cell proliferation involved in immune response (1); immature T cell proliferation (1)
Aspect: biological process
Evidence codes: IBA biological aspect of ancestor; IEA electronic annotation

Genes annotated directly (1):
- EBI3 (Epstein-Barr virus induced 3): involved in, IBA

Genes annotated directly: involved in, IEA (5):
RASGRP1, GJA1, CTPS1, LMBR1L, CD70

Further genes annotated to more specific terms (2):
TNFSF18 ICAM3
